Cell type: Monocyte, Liver
Species: Mus musculus
Database: CellMarker 2.0
Cell Ontology: CL:0000576
Papers: Functional role of intrahepatic monocyte subsets for the progression of liver inflammation and liver fibrosis in vivo. Fibrogenesis & tissue repair 2012 (PMID 23259611) | ASB14780, an Orally Active Inhibitor of Group IVA Phospholipase A2, Is a Pharmacotherapeutic Candidate for Nonalcoholic Fatty Liver Disease. The Journal of pharmacology and experimental therapeutics 2015 (PMID 26699145) | Lipopolysaccharide Lowers Cholesteryl Ester Transfer Protein by Activating F4/80(+)Clec4f(+)Vsig4(+)Ly6C(-) Kupffer Cell Subsets. Journal of the American Heart Association 2018 (PMID 29525783) | Loss of hepatic Mboat7 leads to liver fibrosis. Gut 2020 (PMID 32591434) | T cells and monocyte-derived myeloid cells mediate immunotherapy-related hepatitis in a mouse model. Journal of hepatology 2021 (PMID 34242700) | Dissecting the single-cell transcriptomeunderlying chronic liver injury. Molecular therapy. Nucleic acids 2021 (PMID 34900395)
Tissue: Liver
Condition: normal

Marker genes (14):
- Ccdc88a (coiled coil domain containing 88A): experiment (PMID 34900395)
- Ccll9: experiment (PMID 34900395)
- Ccr2 (C-C motif chemokine receptor 2): experiment (PMID 34242700, 34900395)
- Cd209a (CD209a antigen): experiment (PMID 34900395)
- Cd74 (CD74 antigen (invariant polypeptide of major histocompatibility complex, class II antigen-associated)): experiment (PMID 34900395)
- Chil3 (chitinase-like 3): experiment (PMID 34242700, 34900395)
- Fn1 (fibronectin 1): experiment (PMID 34242700, 34900395)
- Gsr (glutathione reductase): reported as Gr-1; experiment (PMID 23259611)
- Itgam (integrin alpha M): experiment (PMID 26699145, 32591434)
- Ly6c1 (lymphocyte antigen 6 family member C1): experiment (PMID 23259611, 29525783)
- Ly6c2 (lymphocyte antigen 6 family memberC2): experiment (PMID 34242700)
- Mycl (Mycl proto-oncogene, bHLH transcription factor): experiment (PMID 34900395)
- Ptprc (protein tyrosine phosphatase receptor type C): experiment (PMID 32591434)
- S100a4 (S100 calcium binding protein A4): experiment (PMID 34900395)
